autism spectrum disorder
Mus musculus, Alliance of Genome Resources disease annotations

A pervasive developmental disorder that is a spectrum of psychological conditions. The disease has symptom widespread abnormalities of social interactions and communication, has symptom severely restricted interests and has symptom highly repetitive behavior.

Identifier: DOID:0060041
Synonyms: ASD; Autism Spectrum Disorders
Parent terms: is a pervasive developmental disorder
Child terms with annotated genes: Asperger syndrome (2); intellectual developmental disorder with autistic features and language delay, with or without seizures (2); autistic disorder (108)
Evidence codes: IEA electronic annotation; TAS traceable author statement

Associated genes (222):
- Abca14: implicated via orthology, IEA based on Abca3 (Dme)
- Abca15: implicated via orthology, IEA based on Abca3 (Dme)
- Abca16: implicated via orthology, IEA based on Abca3 (Dme)
- Abca17: implicated via orthology, IEA based on Abca3 (Dme)
- Abca3: implicated via orthology, IEA based on Abca3 (Dme)
- Agap1: implicated via orthology, IEA based on CenG1A (Dme)
- Agap2: implicated via orthology, IEA based on CenG1A (Dme)
- Agap3: implicated via orthology, IEA based on CenG1A (Dme)
- Ahi1: implicated via orthology, IEA based on AHI1 (Hsa)
- Aldh1a1: implicated via orthology, IEA based on alh-1 (Cel)
- Aldh1a2 (aldehyde dehydrogenase family 1, subfamily A2): implicated via orthology, IEA based on alh-1 (Cel)
- Aldh1a7: implicated via orthology, IEA based on alh-1 (Cel)
- Aldh1b1: implicated via orthology, IEA based on alh-1 (Cel)
- Aldh1l1: implicated via orthology, IEA based on ALDH1L1 (Hsa)
- Aldh2: implicated via orthology, IEA based on alh-1 (Cel)
- Ap2a1: implicated via orthology, IEA based on ap2a1 (Dre)
- Ap2s1: implicated via orthology, IEA based on ap2s1 (Dre)
- Arhgap32: implicated, TAS (Arhgap32<tm1Taki>) PMID:26979507
- Arhgef10: implicated, TAS (Arhgef10<tm1.1Ssfg>) PMID:29456827
- Arid1b: implicated, TAS (Arid1b<em1Iha>) PMID:28867767; TAS (Arid1b<em1Hzhu>) PMID:28695822; TAS (Arid1b<tm1b(EUCOMM)Hmgu>) PMID:29184203
- Arvcf: implicated via orthology, IEA based on p120ctn (Dme)
- Ash1l: implicated via orthology, IEA based on ash1 (Dme)
- Avpr1b (arginine vasopressin receptor 1B): implicated via orthology, IEA based on AVPR1B (Hsa)
- Baiap2: implicated via orthology, IEA based on BAIAP2 (Hsa)
- Bckdk: implicated, TAS (Bckdk<Gt(OST79912)Lex>) PMID:27912058
- Bcl11a (BCL11 transcription factor A): implicated via orthology, IEA based on BCL11A (Hsa)
- Bdnf: implicated via orthology, IEA based on Bdnf (Rno) | marker via orthology, IEA based on BDNF (Hsa)
- Brinp1: implicated, TAS (Brinp1<tm1.1Pib>) PMID:27042284
- Brsk2: implicated via orthology, IEA based on brsk2b (Dre)
- Cadm2: implicated via orthology, IEA based on CADM2 (Hsa)
- Cadps2: implicated, TAS (Cadps2<tm1Tfr>) PMID:17380209
- Camk2a: implicated, TAS (Camk2a<em1Rjco>) PMID:28130356
- Cask: implicated via orthology, IEA based on CASK (Dme), lin-2 (Cel)
- Cfl1: implicated via orthology, IEA based on tsr (Dme)
- Cfl2: implicated via orthology, IEA based on tsr (Dme)
- Chd1: implicated via orthology, IEA based on Chd1 (Dme)
- Chd2: implicated via orthology, IEA based on Chd1 (Dme)
- Chd6: implicated via orthology, IEA based on kis (Dme)
- Chd7: implicated via orthology, IEA based on kis (Dme)
- Chd8: implicated, TAS (Chd8<tm1.1Csbd>) PMID:30104731; TAS (Chd8<tm1Kei>) PMID:27602517; TAS (Chd8<tm2.1Kei>) PMID:27602517 | implicated via orthology, IEA based on kis (Dme)
- Chd9: implicated via orthology, IEA based on kis (Dme)
- Chrnb2: implicated, TAS (Chrnb2<tm1Jpc>) PMID:12876201
- Cntnap1: implicated via orthology, IEA based on Nrx-IV (Dme)
- Cntnap2: implicated, TAS (Cntnap2<tm1Pele>) PMID:21962519; TAS (Cntnap2<tm2Pele>) PMID:26647347 | implicated via orthology, IEA based on CNTNAP2 (Hsa), Cntnap2 (Rno), Nrx-IV (Dme)
- Cntnap3: implicated via orthology, IEA based on Nrx-IV (Dme)
- Cntnap4: implicated via orthology, IEA based on Nrx-IV (Dme)
- Cntnap5a: implicated via orthology, IEA based on Nrx-IV (Dme)
- Cntnap5b: implicated via orthology, IEA based on Nrx-IV (Dme)
- Cntnap5c: implicated via orthology, IEA based on Nrx-IV (Dme)
- Comt: implicated via orthology, IEA based on COMT (Hsa)
- Creb1: implicated via orthology, IEA based on Creb1 (Rno)
- Crebbp: implicated, TAS (Crebbp<tm2Pkb>) PMID:26730956
- Csde1: implicated via orthology, IEA based on Unr (Dme)
- Ctnnb1: implicated, TAS (Ctnnb1<tm2Kem>) PMID:27131348
- Ctnnd1: implicated via orthology, IEA based on p120ctn (Dme)
- Ctnnd2: implicated via orthology, IEA based on p120ctn (Dme)
- Cul3: implicated via orthology, IEA based on Cul3 (Dme)
- Cyfip1: implicated via orthology, IEA based on CYFIP1 (Hsa) | marker via orthology, IEA based on CYFIP1 (Hsa)
- Denr (density-regulated protein): implicated via orthology, IEA based on TMA22 (Sce)
- Dgcr8: implicated via orthology, IEA based on pasha (Dme)
- Dlg1 (discs large MAGUK scaffold protein 1): implicated via orthology, IEA based on dlg1 (Dme)
- Dlg2: implicated via orthology, IEA based on dlg1 (Dme)
- Dlg3: implicated via orthology, IEA based on dlg1 (Dme)
- Dlg4: implicated, TAS (Dlg4<tm2.1Grnt>) PMID:20952458 | implicated via orthology, IEA based on dlg1 (Dme)
- Dlgap4: implicated, TAS (Dlgap4<Gt(XH723)Byg>) PMID:30664629
- Dnm1: implicated via orthology, IEA based on shi (Dme)
- Dnm2: implicated via orthology, IEA based on shi (Dme)
- Dnm3: implicated via orthology, IEA based on shi (Dme)
- Dscam: implicated via orthology, IEA based on Dscam1 (Dme)
- Dscaml1: implicated via orthology, IEA based on Dscam1 (Dme)
- Dstn: implicated via orthology, IEA based on tsr (Dme)
- Dyrk1a: implicated via orthology, IEA based on DYRK1A (Hsa), dyrk1aa (Dre)
- Efr3a: implicated via orthology, IEA based on EFR3 (Sce)
- Efr3b: implicated via orthology, IEA based on EFR3 (Sce)
- Eif4b: marker via orthology, IEA based on EIF4B (Hsa)
- Eif4e: implicated via orthology, IEA based on CDC33 (Sce) | implicated, TAS (Tg(ACTB-Eif4e)#Ppp) PMID:23263185
- Eif4e1b: implicated via orthology, IEA based on CDC33 (Sce)
- Eif4ebp2: implicated, TAS (Eif4ebp2<tm1Klan>) PMID:23172145
- Elp2: implicated, TAS (Elp2<em2Bjw>) PMID:33976153; TAS PMID:33976153
- En2: implicated, TAS (En2<tm1Alj>) PMID:16935268
- Ext1: implicated, TAS (Ext1<tm1Yama>) PMID:22411800
- Fmr1: implicated via orthology, IEA based on Fmr1 (Dme), Fmr1 (Rno), fmr1 (Dre) | implicated, TAS (Fmr1<tm1Cgr>) PMID:21364941
- Foxp2 (forkhead box P2): implicated via orthology, IEA based on FOXP2 (Hsa)
- Frmd5: implicated, TAS (Frmd5<em#Yuw>) PMID:38228891
- Fxr1: implicated via orthology, IEA based on Fmr1 (Dme)
- Fxr2: implicated via orthology, IEA based on Fmr1 (Dme)
- Gabrb3: implicated, TAS (Gabrb3<tm1Geh>) PMID:17983671; TAS (Gabrb3<tm2.1Uru>) PMID:26627235
- Gad1: marker via orthology, IEA based on Gad1 (Rno)
- Gad2: marker via orthology, IEA based on Gad2 (Rno)
- Gprasp2: implicated, TAS (Gprasp2<tm1.1Jpe>) PMID:30926797
- Grin1: implicated, TAS (Grin1<tm1Bhk>) PMID:22726567
- Gstm1: implicated, TAS (Gstm1<tm1Gcw>) PMID:20178820
- Hoxa1: implicated via orthology, IEA based on HOXA1 (Hsa)
- Htr2a: implicated via orthology, IEA based on 5-HT2B (Dme)
- Htr2b: implicated via orthology, IEA based on 5-HT2B (Dme)
- Htr2c: implicated via orthology, IEA based on 5-HT2B (Dme)
- Ihh: marker via orthology, IEA based on IHH (Hsa)
- Itga4: implicated via orthology, IEA based on ITGA4 (Hsa)
- Itpr3: implicated, TAS (Itpr3<tf>) PMID:17559418; TAS (Itpr3<tf>) PMID:18728777; TAS (Itpr3<tf>) PMID:25879444
- Jakmip1: implicated, TAS (Jakmip1<tm1(KOMP)Vlcg>) PMID:26627310
- Katnal2: implicated via orthology, IEA based on katnal2 (Dre)
- Kcnd3: implicated via orthology, IEA based on KCND3 (Hsa)
- Kdm2a: implicated via orthology, IEA based on KDM2A (Hsa)
- Kdm5a: implicated via orthology, IEA based on Kdm5 (Dme)
- Kdm5b: implicated via orthology, IEA based on Kdm5 (Dme)
- Kdm5c: implicated via orthology, IEA based on Kdm5 (Dme)
- Kdm5d: implicated via orthology, IEA based on Kdm5 (Dme)
- Kmt5b: implicated via orthology, IEA based on Hmt4-20 (Dme)
- Kmt5c: implicated via orthology, IEA based on Hmt4-20 (Dme)
- Lamc1: implicated via orthology, IEA based on LanB2 (Dme)
- Lamc2: implicated via orthology, IEA based on LanB2 (Dme)
- Lamc3: implicated via orthology, IEA based on LanB2 (Dme)
- Lrba (LPS-responsive beige-like anchor): implicated via orthology, IEA based on rg (Dme), sel-2 (Cel)
- Lrfn2: implicated, TAS (Lrfn2<tm1.1Jaru>) PMID:28604739
- Maoa: implicated via orthology, IEA based on MAOA (Hsa)
- Mapk1: implicated, TAS (Mapk1<tm1.2Kuta>) PMID:21849556
- Mbd5: implicated via orthology, IEA based on MBD5 (Hsa)
- Mbd6: implicated via orthology, IEA based on MBD6 (Hsa)
- Mef2a: implicated via orthology, IEA based on mef-2 (Cel)
- Mef2b: implicated via orthology, IEA based on mef-2 (Cel)
- Mef2c: implicated via orthology, IEA based on mef-2 (Cel)
- Mef2d: implicated via orthology, IEA based on mef-2 (Cel)
- Met: implicated, TAS (Met<tm1Sst>) PMID:21195751
- Mmp9: implicated via orthology, IEA based on MMP9 (Hsa)
- Mocos: implicated via orthology, IEA based on mocs-1 (Cel)
- Mpp1: implicated via orthology, IEA based on lin-2 (Cel)
- mt-Nd6: implicated, TAS (mt-Nd6<m3Dwa>) PMID:33536343
- Naa15: implicated via orthology, IEA based on NAT1 (Sce)
- Naa16: implicated via orthology, IEA based on NAT1 (Sce)
- Nbea: implicated, TAS (Nbea<Tg(GH1)240BNec>) PMID:23153818 | implicated via orthology, IEA based on rg (Dme), sel-2 (Cel)
- Ndst1: implicated via orthology, IEA based on sfl (Dme)
- Ndst2: implicated via orthology, IEA based on sfl (Dme)
- Ndst3: implicated via orthology, IEA based on sfl (Dme)
- Ndst4: implicated via orthology, IEA based on sfl (Dme)
- Necab2 (N-terminal EF-hand calcium binding protein 2): implicated via orthology, IEA based on necab2 (Dre)
- Nexmif: implicated, TAS (Nexmif<tm1(KOMP)Wtsi>) PMID:31704787
- Nlgn1: implicated, TAS (Nlgn1<em1Taku>) PMID:28841651 | implicated via orthology, IEA based on Nlg1 (Dme), Nlg2 (Dme), Nlg3 (Dme), Nlg4 (Dme), nlg-1 (Cel)
- Nlgn2: implicated via orthology, IEA based on Nlg1 (Dme), Nlg2 (Dme), Nlg3 (Dme), nlg-1 (Cel)
- Nlgn3: implicated, TAS (Nlgn3<tm2.1Sud>) PMID:24995986; TAS (Nlgn3<tm1Bros>) PMID:19243448; TAS (Nlgn3<tm1Rhn>) PMID:22983708; 2 more | implicated via orthology, IEA based on Nlg1 (Dme), Nlg2 (Dme), Nlg3 (Dme), Nlg4 (Dme), Nlgn3 (Rno),
- Nlgn4l: implicated via orthology, IEA based on Nlg1 (Dme), Nlg3 (Dme), nlg-1 (Cel) | implicated, TAS (Nlgn4l<Gt(XST093)Byg>) PMID:18227507
- Nr3c2: implicated via orthology, IEA based on nr3c2 (Dre)
- Nrcam: implicated, TAS (Nrcam<tm1Gmt>) PMID:19540269
- Nrp2 (neuropilin 2): implicated, TAS (Nrp2<tm1.2Mom>) PMID:18657176
- Nrxn1: implicated, TAS (Nrxn1<tm1Sud>) PMID:19822762 | implicated via orthology, IEA based on NRXN1 (Hsa), Nrx-1 (Dme), Nrxn1 (Rno), nrx-1 (Cel)
- Nrxn2 (neurexin II): implicated via orthology, IEA based on Nrx-1 (Dme), nrx-1 (Cel) | implicated, TAS (Nrxn2<tm1Sud>) PMID:25423136
- Nrxn3: implicated via orthology, IEA based on Nrx-1 (Dme), nrx-1 (Cel)
- Nsf: implicated, TAS (Nsf<tm1Himat>) PMID:34745222
- Oprl1: marker via orthology, IEA based on OPRL1 (Hsa)
- Oprm1 (opioid receptor, mu 1): implicated, TAS (Oprm1<tm1Kff>) PMID:20503133 | marker via orthology, IEA based on OPRM1 (Hsa)
- Pak1: implicated via orthology, IEA based on Pak (Dme)
- Pak2: implicated, TAS (Pak2<Gt(OST104058)Lex>) PMID:30134165 | implicated via orthology, IEA based on Pak (Dme)
- Pak3: implicated via orthology, IEA based on Pak (Dme)
- Pdgfrb: implicated, TAS (Pdgfrb<tm1Msas>) PMID:25803852
- Pdpk1: implicated via orthology, IEA based on Pdk1 (Dme)
- Pianp: implicated, TAS (Pianp<tm1d(KOMP)Wtsi>) PMID:31511635
- Pkp4: implicated via orthology, IEA based on p120ctn (Dme)
- Pogz: implicated, TAS (Pogz<em1Tnkw>) PMID:32103003 | implicated via orthology, IEA based on row (Dme)
- Prex1: implicated, TAS (Prex1<tm1Hcew>) PMID:26621702
- Prickle1: implicated, TAS (Prickle1<em1Yzou>) PMID:34597683
- Pten: implicated, TAS (Pten<tm2.1Ppp>) PMID:22302806; TAS (Pten<tm1Rps>) PMID:25561290
- Rims1: implicated via orthology, IEA based on Rim (Dme)
- Rims2: implicated via orthology, IEA based on Rim (Dme)
- Rims3: implicated via orthology, IEA based on Rim (Dme)
- Rims4: implicated via orthology, IEA based on Rim (Dme)
- Scamp1: implicated via orthology, IEA based on Scamp (Dme)
- Scamp2: implicated via orthology, IEA based on Scamp (Dme)
- Scamp3: implicated via orthology, IEA based on Scamp (Dme)
- Scamp4: implicated via orthology, IEA based on Scamp (Dme)
- Scamp5: implicated via orthology, IEA based on Scamp (Dme)
- Scgn: implicated via orthology, IEA based on scgn (Dre)
- Scn1a: implicated, TAS (Scn1a<tm2.1Wac>) PMID:22914087; TAS (Scn1a<tm1Wac>) PMID:22914087
- Scn2a (sodium channel, voltage-gated, type II, alpha): implicated, TAS (Scn2a<em1Gsp>) PMID:34156984
- Septin1: implicated via orthology, IEA based on Septin4 (Dme)
- Septin4: implicated via orthology, IEA based on Septin4 (Dme)
- Septin5: implicated via orthology, IEA based on Septin4 (Dme)
- Sh3rf2: implicated, TAS (Sh3rf2<tm1Zhxu>) PMID:30540932
- Shank1: implicated via orthology, IEA based on shn-1 (Cel)
- Shank2: implicated, TAS (Shank2<tm1.1Tmb>) PMID:22699619; TAS (Shank2<tm1Mgle>) PMID:27903723; TAS (Shank2<tm1Mgle>) PMID:22699620 | implicated via orthology, IEA based on Shank2 (Rno), shn-1 (Cel)
- Shank3: implicated, TAS (Shank3<tm2Gfng>) PMID:27189882; TAS (Shank3<tm1Cmpl>) PMID:26134648; TAS (Shank3<tm2Gfng>) PMID:21423165; 8 more | implicated via orthology, IEA based on shank3b (Dre), shn-1 (Cel)
- Shh: marker via orthology, IEA based on SHH (Hsa)
- Slc25a12: marker via orthology, IEA based on SLC25A12 (Hsa)
- Slc6a2: implicated via orthology, IEA based on DAT (Dme)
- Slc6a3: implicated via orthology, IEA based on DAT (Dme), SLC6A3 (Hsa)
- Slc6a4: implicated, TAS (Slc6a4<tm1Kpl>) PMID:23142422; TAS (Slc6a4<tm2.1Rbl>) PMID:22431635; TAS (Slc6a4<tm2.1Rbl>) PMID:27111230
- Slc7a5: implicated via orthology, IEA based on slc7a5 (Dre) | implicated, TAS (Slc7a5<tm1.1Daca>) PMID:27912058
- Slc9a6: implicated via orthology, IEA based on Nhe3 (Dme)
- Slc9a7: implicated via orthology, IEA based on Nhe3 (Dme)
- Slc9a9: implicated, TAS (Slc9a9<tm2c(KOMP)Wtsi>) PMID:29362376; TAS (Slc9a9<tm2d(KOMP)Wtsi>) PMID:29362376; TAS (Slc9a9<tm1.1Yzj>) PMID:26755066 | implicated via orthology, IEA based on Nhe3 (Dme)
- Spta1: implicated via orthology, IEA based on α-Spec (Dme)
- Sptan1: implicated via orthology, IEA based on α-Spec (Dme)
- Srsf11: marker via orthology, IEA based on SRSF11 (Hsa)
- Ssbp2: implicated via orthology, IEA based on Ssdp (Dme)
- Ssbp3: implicated via orthology, IEA based on Ssdp (Dme)
- Ssbp4: implicated via orthology, IEA based on Ssdp (Dme)
- Syn1: implicated, TAS (Syn1<tm1Pggd>) PMID:23280234
- Syn2: implicated, TAS (Syn2<tm1Pggd>) PMID:23280234
- Syn3: implicated, TAS (Syn3<tm1Pggd>) PMID:23280234
- Tafa3: implicated, TAS (Tafa3<em1Hssh>) PMID:29184127
- Taok1: implicated via orthology, IEA based on Tao (Dme)
- Taok2 (TAO kinase 2): implicated via orthology, IEA based on Tao (Dme)
- Taok3: implicated via orthology, IEA based on Tao (Dme)
- Tbr1: implicated, TAS (Tbr1<tm1.1Csbd>) PMID:31680851; TAS (Tbr1<tm1Jlr>) PMID:24441682
- Tbx1: implicated, TAS (Tbx1<tm1Bem>) PMID:21908517 | implicated via orthology, IEA based on org-1 (Dme)
- Tbx10: implicated via orthology, IEA based on org-1 (Dme)
- Tcf20: implicated, TAS (Tcf20<em1Jwji>) PMID:32510763
- Tmprss9 (transmembrane protease, serine 9): implicated, TAS (Tmprss9<tm1.3Hzo>) PMID:31943016
- Tph1: implicated via orthology, IEA based on Trhn (Dme)
- Tph2: implicated via orthology, IEA based on Trhn (Dme)
- Trpc1: implicated via orthology, IEA based on Trpγ (Dme)
- Trpc4: implicated via orthology, IEA based on Trpγ (Dme)
- Trpc5: implicated via orthology, IEA based on Trpγ (Dme)
- Tsc1: implicated, TAS (Tsc1<tm1Hin>) PMID:23250422; TAS (Tsc1<tm1Djk>) PMID:22763451
- Tsc2: implicated, TAS (Tsc2<tm1Djk>) PMID:25155956; TAS (Tsc2<tm1Tno>) PMID:23250422 | implicated via orthology, IEA based on Tsc2 (Rno)
- Tshz3: implicated, TAS (Tshz3<tm2.1Lafa>) PMID:31060802
- Ube3a: implicated via orthology, IEA based on Ube3a (Dme)
- Usp30: implicated via orthology, IEA based on USP30 (Hsa)
- Vdr (vitamin D (1,25-dihydroxyvitamin D3) receptor): implicated via orthology, IEA based on VDR (Hsa)
- Vrk3: implicated, TAS (Vrk3<Gt(YTA189)Byg>) PMID:28899869
- Wdfy3 (WD repeat and FYVE domain containing 3): implicated, TAS (Wdfy3<tm1a(KOMP)Mbp>) PMID:25198012; TAS (Wdfy3<disc>) PMID:25198012 | implicated via orthology, IEA based on bchs (Dme)
- Wdfy4: implicated via orthology, IEA based on bchs (Dme)
- Wdr75 (WD repeat domain 75): implicated via orthology, IEA based on NAN1 (Sce)
- Zfp280d: implicated via orthology, IEA based on row (Dme)

Shown not to apply (1):
- Bdnf : not implicated, TAS (Tg(Camk2a-Bdnf)A9Stl) PMID:24768643

Further genes annotated to more specific terms (89):
- Adsl (adenylosuccinate lyase)
- Aldoa (aldolase A, fructose-bisphosphate)
- Aldoart1 (aldolase 1 A, retrogene 1)
- Aldoart2 (aldolase 1 A, retrogene 2)
- Aldob (aldolase B, fructose-bisphosphate)
- Aldoc (aldolase C, fructose-bisphosphate)
- Ank2 (ankyrin 2, brain)
- Asph (aspartate-beta-hydroxylase)
- Atxn2 (ataxin 2)
- Atxn2l (ataxin 2-like)
- C4a (complement C4A)
- C4b (complement C4B)
- Cacna1c (calcium channel, voltage-dependent, L type, alpha 1C subunit)
- Cacna1d (calcium channel, voltage-dependent, L type, alpha 1D subunit)
- Cacna1f (calcium channel, voltage-dependent, alpha 1F subunit)
- Cacna1s (calcium channel, voltage-dependent, L type, alpha 1S subunit)
- Caprin1 (cell cycle associated protein 1)
- Ccl12 (C-C motif chemokine ligand 12)
- Ccl2 (C-C motif chemokine ligand 2)
- Cdipt (CDP-diacylglycerol--inositol 3-phosphatidyltransferase)
- Coro1a (coronin, actin binding protein 1A)
- Coro1b (coronin, actin binding protein 1B)
- Coro1c (coronin, actin binding protein 1C)
- Coro6 (coronin 6)
- Dab1 (disabled 1)
- Disc1 (disrupted in schizophrenia 1)
- Doc2a (double C2, alpha)
- Doc2b (double C2, beta)
- Doc2g (double C2, gamma)
- Foxp1 (forkhead box P1)
- Gabra2 (gamma-aminobutyric acid type A receptor subunit alpha 2)
- Gabra4 (gamma-aminobutyric acid type A receptor subunit alpha 4)
- Gabra5 (gamma-aminobutyric acid type A receptor subunit alpha 5)
- Gabrb1 (gamma-aminobutyric acid type A receptor subunit beta 1)
- Gabrb2 (gamma-aminobutyric acid type A receptor subunit beta 2)
- Gabrr2 (gamma-aminobutyric acid type A receptor subunit rho 2)
- Glo1 (glyoxalase 1)
- Grm8 (glutamate receptor, metabotropic 8)
- Grn (granulin)
- Gstm2 (glutathione S-transferase, mu 2)
- Gstm3 (glutathione S-transferase, mu 3)
- Gstm6 (glutathione S-transferase, mu 6)
- H2-Eb1 (histocompatibility 2, class II antigen E beta)
- H2-Eb2 (histocompatibility 2, class II antigen E beta2)
- Hras (Hras proto-oncogene, GTPase)
- Hspd1 (heat shock protein 1 (chaperonin))
- Il6 (interleukin 6)
- Jarid2 (jumonji and AT-rich interaction domain containing 2)
- Kcnq3 (potassium voltage-gated channel, subfamily Q, member 3)
- Kctd10 (potassium channel tetramerisation domain containing 10)
- Kctd13 (potassium channel tetramerisation domain containing 13)
- Kdm4c (lysine (K)-specific demethylase 4C)
- Kif3b (kinesin family member 3B)
- Kif3c (kinesin family member 3C)
- Kmt2e (lysine (K)-specific methyltransferase 2E)
- Lamb1 (laminin B1)
- Mapk3 (mitogen-activated protein kinase 3)
- Mecp2 (methyl CpG binding protein 2)
- Mtr (5-methyltetrahydrofolate-homocysteine methyltransferase)
- Nf1 (neurofibromin 1)
- Nova2 (NOVA alternative splicing regulator 2)
- Ntrk2 (neurotrophic tyrosine kinase, receptor, type 2)
- Pax6 (paired box 6)
- Pecam1 (platelet/endothelial cell adhesion molecule 1)
- Pik3cg (phosphatidylinositol-4,5-bisphosphate 3-kinase catalytic subunit gamma)
- Ppp4c (protein phosphatase 4, catalytic subunit)
- Ptchd1 (patched domain containing 1)
- Rapgef4 (Rap guanine nucleotide exchange factor (GEF) 4)
- Reln (reelin)
- Rph3a (rabphilin 3A)
- Rpl10 (ribosomal protein L10)
- Rpl10l (ribosomal protein L10-like)
- Rpp25 (ribonuclease P/MRP 25 subunit)
- Setdb1 (SET domain, bifurcated 1)
- Tanc1 (tetratricopeptide repeat, ankyrin repeat and coiled-coil containing 1)
- Tanc2 (tetratricopeptide repeat, ankyrin repeat and coiled-coil containing 2)
- Tbx6 (T-box 6)
- Tlcd3a (TLC domain containing 3A)
- Tlcd3b (TLC domain containing 3B)
- Tmlhe (trimethyllysine hydroxylase, epsilon)
- Tnf (tumor necrosis factor)
- Tnfaip1 (tumor necrosis factor, alpha-induced protein 1 (endothelial))
- Tufm (Tu translation elongation factor, mitochondrial)
- Vamp2 (vesicle-associated membrane protein 2)
- Vldlr (very low density lipoprotein receptor)
- Ypel1 (yippee like 1)
- Ypel2 (yippee like 2)
- Ypel3 (yippee like 3)
- Ypel4 (yippee like 4)
